Sp3
Mus musculus, miEAA, NPInter mature

microRNAs (8):
mmu-miR-592-5p mmu-miR-693-3p mmu-miR-496a-3p mmu-miR-669b-5p mmu-miR-669n mmu-miR-503-3p mmu-miR-16-1-3p mmu-miR-140-3p
